Set: abnormality of the mandible
Species: Homo sapiens
Database: Harmonizome dataset HPO Gene-Disease Associations
Description: Any abnormality of the mandible, the bone of the lower jaw. (Human Phenotype Ontology, HP_0000277)
Link: http://compbio.charite.de/hpoweb/showterm?id=HP:0000277
Set type: phenotype
Association: gene-phenotype associations by mapping disease genes to disease phenotypes
Measurement: association by data aggregation

Genes (474):
CDKL5, PUS1, PIK3R1, SLC3A1, PEX13, ERCC2, DPAGT1, SEMA5A, CHRND, OTX2, ACTG2, PAX3, NHS, SULF1, RPS19, COMT, GTF2I, B9D1, GLE1, CEP135, UPF3B, CUL7, CHRNE, PLA2G6, TCTN3,
BLM, TBX1, ASPH, ZC4H2, GNAS, FANCC, LMNA, UBB, RBBP8, NRAS, PEX19, BUB1B, CTNND2, LTBP3, ATP7A, FLNA, PTH1R, EP300, FGFR3, SLC35A3, RAB3GAP2, IRF6, TMEM70, UFD1, DYNC2H1,
ECEL1, CYP1B1, CHL1, ACTG1, RIPK4, HDAC6, LEMD3, CAV1, TCTN2, MEGF8, SP7, NBN, ERCC6, RET, AIP, FOS, IGBP1, RAB3GAP1, DIS3L2, FLVCR2, PIGA, WDPCP, RBM10, LIG4, SMAD4,
ANO5, CILK1, CCDC22, FOXE1, COG6, CHST14, OCA2, OFD1, COL11A2, TRIP11, PAX1, ATRX, SERPINH1, ASNS, AMER1, ARX, LRP5, TRPS1, ROR2, NSUN2, UBE3A, PKHD1, ANK1, FGFR1, FOXC1,
PRDM16, RAF1, CRPPA, HERC2, KCNAB2, PEX7, CRLF1, EIF4A3, RAI1, COL3A1, ATRIP, KPTN, PEX6, AP4M1, SLC25A19, FTO, PIGV, RAB40AL, DOK7, CYFIP1, FIG4, CNTN4, IDUA, CC2D2A, CHRNG,
BPNT2, PALB2, SNRPN, SOST, SATB2, C12orf57, RECQL4, PHGDH, FAM20C, FLII, MYCN, COL1A2, PEX10, RIT1, PEX3, RPGRIP1, KAT6B, FMR1, CEP57, TGFB3, ERBB3, CHD7, SLC26A2, AGA, RAPSN,
MMP2, DOCK6, ABCD3, AGPAT2, SH3BP2, PEPD, PAX6, CRBN, TMEM67, POLR1D, EHMT1, WT1, AHDC1, FANCG, MYH8, NIPBL, EDA, BRCA2, GALNS, GSC, RPGRIP1L, CHRNA1, DHCR7, PREPL, TMCO1,
RFC2, ORC4, SCN4A, ALG1, SH2B1, FBN2, EFTUD2, STRA6, CDT1, FANCI, CCBE1, WDR35, SLCO5A1, MAFB, TBL2, OCLN, COX7B, GLI3, NSD1, SPEG, SMS, CLCF1, ITGA8, BUB1, LIMK1,
IFT43, RARB, CD96, PEX5, ERCC4, ZMPSTE24, TCOF1, PIEZO2, PRRX1, MBD5, GTF2IRD1, GABRD, SLC9A6, PITX2, TMEM231, OPHN1, GJA1, SNIP1, OCRL, PDE4D, PEX26, DHODH, EZH2, TGFBR2, SLX4,
SUFU, FBN1, FANCA, TGFB2, ABCC9, PYCR1, FANCL, ARNT2, BUB3, ATP10A, SLC2A10, LETM1, IL1RAPL1, EYA1, BDNF, FERMT1, GNPTAB, GPC6, KRAS, CASK, IGF1, TGFB1, MSX1, UBA1, PTEN,
WNT7A, LBR, DCHS1, PTCH1, SNX3, MECP2, TAFAZZIN, NSD2, ZBTB24, RAB23, FGF20, FAT4, B3GALT6, PAX9, HBA2, RAD21, CEP290, TBCE, EDN1, ATR, ADAMTS2, ACAN, CHRNB1, GPC3, RNU4ATAC,
WNT10A, ASXL1, KIF11, MAN2B1, PTPN11, HYLS1, D2HGDH, SOX9, BRIP1, PAX2, IBA57, WNT5A, ELN, CTSK, LTBP4, ACTA1, PEX14, BRAF, ARVCF, FOXG1, NECTIN1, PGM1, TBX4, FANCF, TNNI2,
PEX2, SETBP1, CDC6, SCN9A, POMGNT1, TP63, ANTXR1, MGAT2, HSD17B4, B9D2, TGFBR1, NELFA, GNPAT, EPG5, BMPER, COL2A1, CLCN7, RB1, GP1BB, POC1A, TBC1D20, EXT1, FGFR2, MKS1, RPL5,
CANT1, WNT3, YARS2, FANCB, ACTB, ANKH, LIFR, STAC3, H19, SF3B4, FNBP4, KCTD1, EDARADD, SC5D, MYH3, KLHL41, TBC1D7, INSR, SLC6A8, SMC1A, BANF1, NAA10, DPM2, DHCR24, SKI,
RAB18, GLB1, DNA2, CEP152, FANCD2, CREBBP, PSAT1, COL1A1, PCNT, ORC1, PEX1, SEMA3E, PLCB4, NOTCH2, MED12, CTDP1, ERCC5, COL10A1, CPAP, CHN1, ARID1B, DNMT3B, TNNT3, VPS33B, ORC6,
DDR2, GHR, PQBP1, HOXB1, HMGA2, RUNX2, AP1S2, FGF10, SH3PXD2B, ANKRD11, PTCH2, ABCD4, SMC3, HNF1B, CLIP2, SIX5, NFIX, KDM5C, TFAP2A, MOGS, FLNB, EFEMP2, AXIN2, B3GLCT, POLD1,
BSCL2, FANCM, CHUK, NHEJ1, COL11A1, SETD5, DPM1, ABAT, A2ML1, ZDHHC9, PEX11B, RBM8A, RMRP, SHOX, GBA1, ZNF335, NALCN, SPRED1, HBA1, ATPAF2, TBX15, DYNC2I1, DEAF1, KCNJ2, UBE3B,
ERCC1, VTI1A, KIF7, MRPS22, GORAB, TMEM216, PIGN, PTF1A, FGF3, MUSK, IFT80, HDAC8, DYM, SIX6, HIRA, B3GAT3, CA2, FANCE, PEX16, LRP4, GNAI3, NSDHL, HDAC9, ESCO2, SIM1,
HCCS, ZBTB18, SOS1, POLR1C, GPC4, HRAS, SIX1, ERCC8, SMOC1, PTDSS1, PRKAR1A, WASHC5, HSPG2, TGFA, RAD51C, DYNC2I2, VPS13B, RPS6KA3, BAZ1B, BMP4, TNFSF11, PEX12, TPM2, EMG1
